# positive regulation of mitochondrial outer membrane permeabilization involved in apoptotic signaling pathway

Organism: Homo sapiens
Source: Harmonizome dataset GO Biological Process Annotations
Set type: biological process
Association: gene-biological process associations from curated gene annotations
Measurement: association by literature curation

Any process that activates or increases the frequency, rate or extent of mitochondrial outer membrane permeabilization involved in apoptotic signaling pathway. (Gene Ontology, GO_1901030)

Genes (31):
- AKT1 (AKT serine/threonine kinase 1)
- ATP5IF1 (ATP synthase inhibitory factor subunit 1)
- BAD (BCL2 associated agonist of cell death)
- BAK1 (BCL2 antagonist/killer 1)
- BAX (BCL2 associated X, apoptosis regulator)
- BCL2 (BCL2 apoptosis regulator)
- BCL2L11 (BCL2 like 11)
- BID (BH3 interacting domain death agonist)
- BMF (Bcl2 modifying factor)
- CASP8 (caspase 8)
- DYNLL1 (dynein light chain LC8-type 1)
- DYNLL2 (dynein light chain LC8-type 2)
- E2F1 (E2F transcription factor 1)
- GSK3A (glycogen synthase kinase 3 alpha)
- GSK3B (glycogen synthase kinase 3 beta)
- GZMB (granzyme B)
- MAPK8 (mitogen-activated protein kinase 8)
- NMT1 (N-myristoyltransferase 1)
- PMAIP1 (phorbol-12-myristate-13-acetate-induced protein 1)
- PPP3CC (protein phosphatase 3 catalytic subunit gamma)
- PPP3R1 (protein phosphatase 3 regulatory subunit B, alpha)
- SFN (stratifin)
- TFDP1 (transcription factor Dp-1)
- TP53 (tumor protein p53)
- YWHAB (tyrosine 3-monooxygenase/tryptophan 5-monooxygenase activation protein beta)
- YWHAE (tyrosine 3-monooxygenase/tryptophan 5-monooxygenase activation protein epsilon)
- YWHAG (tyrosine 3-monooxygenase/tryptophan 5-monooxygenase activation protein gamma)
- YWHAH (tyrosine 3-monooxygenase/tryptophan 5-monooxygenase activation protein eta)
- YWHAQ (tyrosine 3-monooxygenase/tryptophan 5-monooxygenase activation protein theta)
- YWHAZ (tyrosine 3-monooxygenase/tryptophan 5-monooxygenase activation protein zeta)
- ZNF205 (zinc finger protein 205)

Link: http://amigo.geneontology.org/amigo/term/GO:1901030
